Relations of Homo sapiens GPX1 in curated interaction databases, through Pathway Commons

GPX1 interacts with AAGAB (BioGRID) [PMID 33961781]; ABL1 (BioGRID/HPRD) [PMID 12893824]; ABL2 (BioGRID/HPRD) [PMID 12893824]; ACAA2 (BioGRID) [PMID 31536960]; ACOX1 (BioGRID) [PMID 31536960]; ADSL (BioGRID) [PMID 27684187]; AGMAT (BioGRID) [PMID 31536960]; ARHGAP11B (IntAct/BioGRID) [PMID 32203420]; AURKA (BioGRID) [PMID 32989298]; BCAT1 (BioGRID) [PMID 31536960]; CENPJ (IntAct/BioGRID) [PMID 26638075]; CEP128 (IntAct/BioGRID) [PMID 26638075]; CEP152 (IntAct/BioGRID) [PMID 26638075]; CEP164 (IntAct/BioGRID) [PMID 26638075]; CEP19 (IntAct/BioGRID) [PMID 26638075]; CFTR (IntAct) [PMID 35156780, 36012204]; CLIC5 (BioGRID) [PMID 33961781]; DCTN1 (IntAct/BioGRID) [PMID 26638075]; DNAJB3 (BioGRID) [PMID 33961781]; DUSP3 (BioGRID) [PMID 33961781]; E2F4 (BioGRID) [PMID 35253629]; EFEMP1 (BioGRID) [PMID 33961781]; EFNB2 (IntAct) [PMID 28904190]; EXOSC2 (BioGRID) [PMID 22863883]; FAM9B (BioGRID) [PMID 24722188].
GPX1 interacts with FDPS (BioGRID) [PMID 31536960]; FGL2 (BioGRID) [PMID 33961781]; FUNDC2 (BioGRID) [PMID 33961781]; HBS1L (BioGRID) [PMID 33961781]; HIBADH (BioGRID) [PMID 31536960]; HNF4A (BIND) [PMID 14988562]; HOXA2 (IntAct) [PMID 35016035]; HOXB6 (BioGRID) [PMID 33961781]; HSCB (IntAct/BioGRID) [PMID 28380382]; IGF1 (IntAct) [PMID 11447105]; IGFBP5 (BioGRID) [PMID 33961781]; KARS1 (BioGRID) [PMID 22863883]; KLF15 (IntAct) [PMID 35016035]; LIME1 (BioGRID) [PMID 33961781]; MAPK6 (IntAct/BioGRID) [PMID 21900206]; MCFD2 (BioGRID) [PMID 31536960]; MINDY2 (BioGRID) [PMID 33961781]; MRM1 (BioGRID) [PMID 33961781]; MTMR14 (BioGRID) [PMID 28675297]; MTMR4 (BioGRID) [PMID 28675297]; PAXX (BioGRID) [PMID 33961781]; PLEKHA4 (BioGRID) [PMID 31091453]; PRNP (IntAct/BioGRID) [PMID 29791485]; RAB3IL1 (BioGRID) [PMID 33961781]; RNF4 (BioGRID) [PMID 33961781].
GPX1 interacts with RPGRIP1L (IntAct/BioGRID) [PMID 26638075]; RPL10 (IntAct) [PMID 27184079]; RYBP (IntAct) [PMID 34316702]; SALL2 (BioGRID) [PMID 33961781]; SELENBP1 (BioGRID) [PMID 20530237]; SIRT4 (IntAct) [PMID 25525879]; SP6 (BioGRID) [PMID 33961781]; SPARC (BioGRID) [PMID 31536960]; TAOK3 (BioGRID) [PMID 31536960]; TICAM1 (BioGRID) [PMID 33961781]; TNIP2 (BioGRID) [PMID 27609421]; TNS4 (BioGRID) [PMID 33961781]; TRIM28 (BioGRID) [PMID 33398366]; TRIM33 (BioGRID) [PMID 31753913]; TRIM67 (BioGRID) [PMID 36215168]; TRIM8 (BioGRID) [PMID 35968584]; TXN (BioGRID) [PMID 22863883]; VAX2 (BioGRID) [PMID 33961781]; WDR5 (BioGRID) [PMID 33022573]; YJU2B (BioGRID) [PMID 33961781]; ZNF414 (BioGRID) [PMID 33961781]; ZRANB1 (BioGRID) [PMID 33853758].
GPX1 is in a complex with SELENBP1 (CORUM) [PMID 20530237].